Organism: Homo sapiens
Source: miEAA, GO Annotations indirect mature

microRNAs (216):
hsa-miR-106b-5p hsa-miR-10a-3p hsa-miR-10a-5p hsa-miR-10b-5p hsa-miR-1180-3p hsa-miR-122-3p hsa-miR-122-5p hsa-miR-122b-3p hsa-miR-1234-3p hsa-miR-1237-3p hsa-miR-124-3p hsa-miR-1245a hsa-miR-1248 hsa-miR-1255a hsa-miR-1255b-5p hsa-miR-126-5p hsa-miR-1266-5p hsa-miR-1273h-5p hsa-miR-1285-3p hsa-miR-1288-5p hsa-miR-129-5p hsa-miR-1292-3p hsa-miR-1306-5p hsa-miR-130a-5p hsa-miR-132-3p
hsa-miR-1321 hsa-miR-136-5p hsa-miR-143-5p hsa-miR-148a-3p hsa-miR-150-5p hsa-miR-15b-5p hsa-miR-16-5p hsa-miR-17-5p hsa-miR-1827 hsa-miR-186-3p hsa-miR-1915-3p hsa-miR-196a-3p hsa-miR-1976 hsa-miR-199a-3p hsa-miR-20a-5p hsa-miR-20b-5p hsa-miR-21-3p hsa-miR-2115-5p hsa-miR-224-3p hsa-miR-2276-5p hsa-miR-2277-3p hsa-miR-23a-3p hsa-miR-23b-3p hsa-miR-23c hsa-miR-2467-5p
hsa-miR-298 hsa-miR-30b-3p hsa-miR-30c-1-3p hsa-miR-30c-2-3p hsa-miR-3121-3p hsa-miR-3122 hsa-miR-3130-3p hsa-miR-3143 hsa-miR-3176 hsa-miR-3180-5p hsa-miR-3187-5p hsa-miR-3188 hsa-miR-3190-5p hsa-miR-3191-5p hsa-miR-326 hsa-miR-330-5p hsa-miR-335-5p hsa-miR-338-3p hsa-miR-339-5p hsa-miR-3620-3p hsa-miR-3662 hsa-miR-3664-3p hsa-miR-3672 hsa-miR-3689a-3p hsa-miR-3689b-3p
hsa-miR-3689c hsa-miR-378j hsa-miR-383-3p hsa-miR-3913-3p hsa-miR-3913-5p hsa-miR-3922-3p hsa-miR-3929 hsa-miR-3944-5p hsa-miR-3975 hsa-miR-3977 hsa-miR-4252 hsa-miR-4279 hsa-miR-4311 hsa-miR-4418 hsa-miR-4421 hsa-miR-4433a-3p hsa-miR-4475 hsa-miR-4477a hsa-miR-4478 hsa-miR-4486 hsa-miR-450a-1-3p hsa-miR-4518 hsa-miR-4530 hsa-miR-4648 hsa-miR-4649-3p
hsa-miR-4649-5p hsa-miR-4654 hsa-miR-4683 hsa-miR-4722-5p hsa-miR-4725-5p hsa-miR-4726-3p hsa-miR-4739 hsa-miR-4753-5p hsa-miR-4756-5p hsa-miR-4757-5p hsa-miR-4768-3p hsa-miR-4769-5p hsa-miR-4782-5p hsa-miR-4793-3p hsa-miR-485-5p hsa-miR-489-3p hsa-miR-493-5p hsa-miR-498-5p hsa-miR-500a-5p hsa-miR-502-5p hsa-miR-504-5p hsa-miR-508-5p hsa-miR-5087 hsa-miR-509-3-5p hsa-miR-509-5p
hsa-miR-514a-5p hsa-miR-515-5p hsa-miR-516a-3p hsa-miR-516b-3p hsa-miR-5189-5p hsa-miR-518c-5p hsa-miR-519d-3p hsa-miR-519e-5p hsa-miR-526b-5p hsa-miR-541-3p hsa-miR-548a-3p hsa-miR-548ar-3p hsa-miR-548av-3p hsa-miR-548az-3p hsa-miR-548e-3p hsa-miR-548f-3p hsa-miR-5571-5p hsa-miR-5582-3p hsa-miR-5586-5p hsa-miR-5681a hsa-miR-5692a hsa-miR-5693 hsa-miR-5696 hsa-miR-5699-3p hsa-miR-5706
hsa-miR-576-3p hsa-miR-578 hsa-miR-579-3p hsa-miR-587 hsa-miR-6083 hsa-miR-6089 hsa-miR-612 hsa-miR-6134 hsa-miR-640 hsa-miR-642a-5p hsa-miR-6512-3p hsa-miR-6513-5p hsa-miR-654-5p hsa-miR-661 hsa-miR-664b-3p hsa-miR-665 hsa-miR-6720-5p hsa-miR-6721-5p hsa-miR-6729-5p hsa-miR-6735-3p hsa-miR-6744-3p hsa-miR-6744-5p hsa-miR-6746-5p hsa-miR-6764-3p hsa-miR-6764-5p
hsa-miR-6768-3p hsa-miR-6770-5p hsa-miR-6771-5p hsa-miR-6772-3p hsa-miR-6777-3p hsa-miR-6779-5p hsa-miR-6780a-5p hsa-miR-6788-5p hsa-miR-6808-5p hsa-miR-6824-3p hsa-miR-6832-3p hsa-miR-6839-5p hsa-miR-6840-3p hsa-miR-6849-3p hsa-miR-6850-3p hsa-miR-6860 hsa-miR-6864-3p hsa-miR-6868-3p hsa-miR-6878-3p hsa-miR-6884-5p hsa-miR-6885-3p hsa-miR-6888-5p hsa-miR-6892-3p hsa-miR-6893-5p hsa-miR-7107-5p
hsa-miR-7160-5p hsa-miR-7162-5p hsa-miR-766-3p hsa-miR-767-5p hsa-miR-7703 hsa-miR-7845-5p hsa-miR-7977 hsa-miR-8068 hsa-miR-8069 hsa-miR-8079 hsa-miR-887-5p hsa-miR-92b-3p hsa-miR-93-5p hsa-miR-939-3p hsa-miR-940 hsa-miR-942-5p

microRNA set: fucosyltransferase activity (GO:0008417)
